# endoplasmic reticulum lumen

Organism: Arabidopsis thaliana
Source: Gene Ontology annotations
Aspect: cellular component
Evidence codes: EXP inferred from experiment; IBA biological aspect of ancestor; IDA direct assay; IEA electronic annotation; ISS sequence or structural similarity; TAS traceable author statement

The volume enclosed by the membranes of the endoplasmic reticulum.

Genes annotated directly (17):
- CYP71A12 (cytochrome P450 family 71 polypeptide): located in, IDA PMID:33831160
- ATERDJ3A (DNAJ heat shock N-terminal domain-containing protein): located in, IDA PMID:18718935; IEA
- POD1 (POLLEN DEFECTIVE IN GUIDANCE-like protein): located in, IDA PMID:21954464; IEA
- ATA27 (Glycosyl hydrolase superfamily protein): located in, IEA; ISS PMID:9687065
- CYP71A13 (cytochrome P450 family 71 polypeptide): located in, IDA PMID:33831160
- BIP1 (heat shock protein 70 (Hsp 70) family protein): is active in, IBA | located in, TAS PMID:11402207; EXP PMID:23624714; IEA
- ATERDJ3B (DNAJ heat shock family protein): located in, IDA PMID:18718935; IEA
- AT3G61560 (Reticulon family protein): colocalizes with, IDA PMID:26353761
- CKX2 (cytokinin oxidase 2): located in, IDA PMID:14555694
- OS9 (ER lectin-like protein): is active in, IBA
- BIP3 (Heat shock protein 70 (Hsp 70) family protein): is active in, IBA | located in, TAS PMID:11402207; EXP PMID:23624714; IEA
- A7 (Bifunctional inhibitor/lipid-transfer protein/seed storage 2S albumin superfamily protein): located in, TAS PMID:9687065; IEA
- RTNLB3 (Reticulan like protein B3): colocalizes with, IDA PMID:26353761
- P58IPK (DnaJ P58IPK-like protein): is active in, IBA | located in, IDA PMID:18718935; IEA
- ABP1 (endoplasmic reticulum auxin binding protein 1): located in, EXP PMID:24578577; IEA
- BIP2 (Heat shock protein 70 (Hsp 70) family protein): is active in, IBA | located in, TAS PMID:11402207; IEA
- PAD3 (Cytochrome P450 superfamily protein): located in, IDA PMID:33831160

Genes annotated directly: located in, IEA (29):
PDIL1-4 BGLU18 CRT3 NAI2 PYK10 ILL5 AT4G16660 ILL2 PDIL2-3 PDIL1-2 PDIL1-5 AT1G05720 BGLU24 CRT1a PDIL2-2 BGLU19 BGLU21 ILL1 IAR3 PDIL1-3 TSA1 SHD EBS1 PDIL1-1 PDIL1-6
FKBP15-1 BGLU22 FKBP15-2 CRT1b

Identifier: GO:0005788
Synonyms: cisternal lumen; endoplasmic reticulum cisterna; ER cisterna; ER lumen
Parent terms: is a intracellular organelle lumen; part of endoplasmic reticulum
